Organism: Homo sapiens
Source: Enrichr library Rummagene signatures
Set type: gene sets mined from supplementary tables of open-access papers
Resource: https://rummagene.com/

Labelled up (21):
ADAMTS1 CCN1 CYP11A1 FABP3 FOS GPC3 GSTA1 GSTA2 GSTA3 GSTA5 IFITM10 JCHAIN LGR5 LRRC39 NR4A2 PAPSS2 SLC37A2 SULT2A1 TIPARP VCAN ZFP36

Set: PMC5100803-hyp-68-1424-s001.docx-6-Top Genes Up-Regulated
Study: PMC5100803
